# Freeman-Sheldon syndrome

Organism: Rattus norvegicus
Source: Rat Genome Database disease ontology annotations
Evidence codes: ISO sequence orthology

A distal arthrogryposis characterized by microstomia with a whistling appearance of the mouth, distinctive facies, club foot and joint contractures.

Genes annotated directly (1):
- Myh3 (myosin heavy chain 3): ISO from CTD; ISO from ClinVar PMID:16642020

Identifier: DOID:0111604
Synonyms: craniocarpotarsal dysplasia; craniocarpotarsal dystrophy; FSS; whistling face syndrome; whistling face-windmill vane hand syndrome
Parent terms: is a distal arthrogryposis; is a syndrome; is a Crouzon syndrome
Child terms with annotated genes: distal arthrogryposis type 2A (1)
